Dendritic Cell Blood Human
Homo sapiens, Enrichr library CellMarker 2024

Set type: marker genes of a cell type
Resource: http://bio-bigdata.hrbmu.edu.cn/CellMarker/

Genes (17):
- CD163 (CD163 molecule)
- CD1C (CD1c molecule)
- CD40 (CD40 molecule)
- CD80 (CD80 molecule)
- CD83 (CD83 molecule)
- CD86 (CD86 molecule)
- CLEC10A (C-type lectin domain containing 10A)
- CLEC9A (C-type lectin domain containing 9A)
- CST3 (cystatin C)
- FCER1A (Fc epsilon receptor Ia)
- FLT3 (fms related receptor tyrosine kinase 3)
- HLA-DPA1 (major histocompatibility complex, class II, DP alpha 1)
- HLA-DQA1 (major histocompatibility complex, class II, DQ alpha 1)
- IL3RA (interleukin 3 receptor subunit alpha)
- LILRA4 (leukocyte immunoglobulin like receptor A4)
- LYZ (lysozyme)
- THBD (thrombomodulin)
